Gene set: Submucosal Gland Collecting Duct epithelium - Respiratory System
Species: Homo sapiens
Database: Enrichr library HuBMAP ASCTplusB augmented 2022
Set type: marker genes of a cell type
Resource: https://hubmapconsortium.github.io/ccf-asct-reporter/

Genes (101):
- ADH7 (alcohol dehydrogenase 7 (class IV), mu or sigma polypeptide)
- AGR3 (anterior gradient 3, protein disulphide isomerase family member)
- AKAP14 (A-kinase anchoring protein 14)
- ALOX15 (arachidonate 15-lipoxygenase)
- AMY1C (amylase alpha 1C)
- ANKRD66 (ankyrin repeat domain 66)
- AQP5 (aquaporin 5)
- ATP12A (ATPase H+/K+ transporting non-gastric alpha2 subunit)
- BPIFA1 (BPI fold containing family A member 1)
- BPIFA2 (BPI fold containing family A member 2)
- BPIFB1 (BPI fold containing family B member 1)
- BPIFB2 (BPI fold containing family B member 2)
- C11orf97 (chromosome 11 open reading frame 97)
- C1orf87 (chromosome 1 open reading frame 87)
- C6 (complement C6)
- C6orf118 (chromosome 6 open reading frame 118)
- CAPN13 (calpain 13)
- CAPSL (calcyphosine like)
- CCDC60 (coiled-coil domain containing 60)
- CD164L2 (CD164 molecule like 2)
- CFAP100 (cilia and flagella associated protein 100)
- CFAP126 (cilia and flagella associated protein 126)
- CFAP144 (cilia and flagella associated protein 144)
- CFAP276 (cilia and flagella associated protein 276)
- CFAP65 (cilia and flagella associated protein 65)
- CFAP73 (cilia and flagella associated protein 73)
- CFAP77 (cilia and flagella associated protein 77)
- CFAP90 (cilia and flagella associated protein 90)
- CFAP95 (cilia and flagella associated protein 95)
- CIBAR2 (CBY1 interacting BAR domain containing 2)
- CIMAP3 (ciliary microtubule associated protein 3)
- CIMIP1 (ciliary microtubule inner protein 1)
- CLDN8 (claudin 8)
- CR392000.1
- CXCL17 (C-X-C motif chemokine ligand 17)
- CYP2A13 (cytochrome P450 family 2 subfamily A member 13)
- CYP2B7P (cytochrome P450 family 2 subfamily B member 7, pseudogene)
- CYP4B1 (cytochrome P450 family 4 subfamily B member 1)
- CYP4X1 (cytochrome P450 family 4 subfamily X member 1)
- DNAH9 (dynein axonemal heavy chain 9)
- DNAI2 (dynein axonemal intermediate chain 2)
- DRC1 (dynein regulatory complex subunit 1)
- DUOXA1 (dual oxidase maturation factor 1)
- DYNLRB2 (dynein light chain roadblock-type 2)
- ECRG4 (ECRG4 augurin precursor)
- ERICH3 (glutamate rich 3)
- FAM181A (family with sequence similarity 181 member A)
- FAM216B (family with sequence similarity 216 member B)
- FAM3D (FAM3 metabolism regulating signaling molecule D)
- FAM81B (family with sequence similarity 81 member B)
- FOLR1 (folate receptor alpha)
- FOXJ1 (forkhead box J1)
- GAS2L2 (growth arrest specific 2 like 2)
- GSTA1 (glutathione S-transferase alpha 1)
- GSTA2 (glutathione S-transferase alpha 2)
- KLK11 (kallikrein related peptidase 11)
- KLK12 (kallikrein related peptidase 12)
- KLK13 (kallikrein related peptidase 13)
- LDLRAD1 (low density lipoprotein receptor class A domain containing 1)
- LTF (lactotransferrin)
- MAP3K19 (mitogen-activated protein kinase kinase kinase 19)
- MFSD6L (major facilitator superfamily domain containing 6 like)
- MORN5 (MORN repeat containing 5)
- MS4A8 (membrane spanning 4-domains A8)
- MSMB (microseminoprotein beta)
- MUC4 (mucin 4, cell surface associated)
- PCP4L1 (Purkinje cell protein 4 like 1)
- PGLYRP4 (peptidoglycan recognition protein 4)
- PIGR (polymeric immunoglobulin receptor)
- PIP (prolactin induced protein)
- PLEKHG7 (pleckstrin homology and RhoGEF domain containing G7)
- PLEKHS1 (pleckstrin homology domain containing S1)
- PROM1 (prominin 1)
- PTPRT (protein tyrosine phosphatase receptor type T)
- RNASE1 (ribonuclease A family member 1, pancreatic)
- RSPH1 (radial spoke head component 1)
- SCGB1A1 (secretoglobin family 1A member 1)
- SCGB2A1 (secretoglobin family 2A member 1)
- SCGB3A1 (secretoglobin family 3A member 1)
- SCNN1B (sodium channel epithelial 1 subunit beta)
- SERPINB3 (serpin family B member 3)
- SFTPA2 (surfactant protein A2)
- SLC34A2 (solute carrier family 34 member 2)
- SLC44A4 (solute carrier family 44 member 4)
- SLC6A14 (solute carrier family 6 member 14)
- SLPI (secretory leukocyte peptidase inhibitor)
- SNTN (sentan, cilia apical structure protein)
- SPAG6 (sperm associated antigen 6)
- SPATS1 (spermatogenesis associated serine rich 1)
- SPMIP6 (sperm microtubule inner protein 6)
- ST6GALNAC1 (ST6 N-acetylgalactosaminide alpha-2,6-sialyltransferase 1)
- STOML3 (stomatin like 3)
- TEKT1 (tektin 1)
- TFF3 (trefoil factor 3)
- TSPAN1 (tetraspanin 1)
- TTC29 (tetratricopeptide repeat domain 29)
- UBXN10 (UBX domain protein 10)
- VWA3B (von Willebrand factor A domain containing 3B)
- WDR38 (WD repeat domain 38)
- WFDC2 (WAP four-disulfide core domain 2)
- WFDC6 (WAP four-disulfide core domain 6)
